# receptor tyrosine kinase binding

Organism: Drosophila melanogaster
Source: Gene Ontology annotations
Aspect: molecular function
Evidence codes: IBA biological aspect of ancestor; IMP mutant phenotype; IPI physical interaction

Binding to a receptor that possesses protein tyrosine kinase activity.

Genes annotated directly (6):
- cnk (connector enhancer of ksr): enables, IPI with Alk PMID:29066538
- Cbl (Cbl proto-oncogene): enables, IPI with Egfr, Pvr PMID:16054027; IBA
- Shc (SHC-adaptor protein): enables, IBA
- spri (sprint): enables, IPI with Egfr, Pvr PMID:16054027
- Egfrap (EGFR adaptor protein): enables, IMP (has input Egfr; part of negative regulation of epidermal growth factor receptor signaling pathway) PMID:34411095
- Crk (Crk oncogene): enables, IPI with Pvr PMID:15457211; IBA

Further genes annotated to more specific terms (5):
- stumps (stumps)
- CG13398 (uncharacterized protein)
- csw (corkscrew)
- chico (chico)
- Lnk (Lnk)

Identifier: GO:0030971
Parent terms: is a signaling receptor binding; is a protein tyrosine kinase binding
Child terms with annotated genes: transmembrane receptor protein tyrosine kinase adaptor activity (5)
